phosphomannomutase activity
Macaca mulatta, Gene Ontology annotations

Catalysis of the reaction: alpha-D-mannose 1-phosphate = D-mannose 6-phosphate.

Identifier: GO:0004615
Parent terms: is a intramolecular phosphotransferase activity
Aspect: molecular function
Evidence codes: IBA biological aspect of ancestor; IEA electronic annotation

Genes annotated directly (2):
- PMM2 (phosphomannomutase 2): enables, IBA; IEA
- PMM1 (phosphomannomutase 1): enables, IEA; IBA
